# NR1I2 20693526 ChIP-Seq LIVER Mouse

Organism: Mus musculus
Source: Enrichr library ChEA 2022
Set type: target genes near binding peaks of a transcription factor in ChIP experiments
Resource: https://maayanlab.cloud/chea3/

Genes (631):
Abca5, Abcc2, Abcc3, Abcc6, Abcd2, Abi3bp, Ablim1, Ablim3, Acoxl, Acp6, Acsm1, Acsm3, Actc1, Acvr1, Adamtsl4, Adarb1, Adarb2, Adcy9, Adk, Adra1a, Agrn, Agtpbp1, Agxt2, Ahr, Akna,
Akr1d1, Aldh4a1, Aldob, Alg5, Alkbh7, Alpk3, Als2, Als2cl, Ambp, Ank3, Ankrd13c, Ankrd17, Anks1b, Antxr1, Anxa6, Anxa9, Aqp8, Aqp9, Areg, Arfgef2, Por, Arg1, Arhgap24, Arhgap26, Arhgef10l,
Arhgef18, Arv1, Arvcf, Asl, Tat, Atf6, Atg16l1, Atg4c, Atg4d, Atg7, Atn1, Atoh8, Atp10d, Atp2b1, Atp2b2, Atrnl1, B4galt1, Baat, Baiap2, Bcar1, Bcar3, Bcl2l14, Bcl7a, Bhmt2, Bmp6,
Bmper, Bola2, Bri3bp, Btbd9, Btn1a1, Btn2a2, C8a, Cacna1g, Camk1d, Capzb, Caskin2, Cav1, Cblc, Ccdc25, Ccdc3, Ccdc40, Ccdc57, Ccdc86, Ccdc93, Ccnd1, Cd4, Cdcp1, Cdh1, Cdk2ap1, Cds1,
Chaf1b, Chd6, Chdh, Chmp2a, Chrm3, Chuk, Cilp, Cimap1c, Clcf1, Clcn3, Cldn1, Clic4, Clpp, Cngb3, Cnksr3, Cnot6l, Cobl, Cobll1, Col12a1, Col18a1, Col27a1, Col5a3, Comt, Cops7b, Copz2,
Cp, Cpne4, Cpox, Cps1, Cradd, Crcp, Ctcfl, Scp2, Ctnna2, Cxcl1, Cyp2r1, Cyp46a1, Cyp7b1, Cyp8b1, Dact2, Dapk2, Ddx28, Deaf1, Dek, Dennd2a, Dhodh, Dio1, Dixdc1, Dkk4, Dlat,
Dnaja3, Dnajc5b, Dnmt3a, Dntt, Dock5, Dpf2, Drd4, Dtl, Dtna, Dtx4, Dusp10, Dvl1, Dysf, Efna5, Egflam, Egfr, Eif1, Elf1, Ell, Elmo1, Elovl2, Elovl5, Elovl6, Elp3, Eno2,
Enpep, Enpp1, Epha2, Ephx1, Epn1, Erc1, Ergic1, Erlin1, Errfi1, Espnl, Esr1, Ets2, Etv6, Exosc7, Exosc8, F10, Faah, Faf1, Farp2, Fars2, Fasn, Fbxl17, Fbxl19, Fetub, Fgb,
Fgd6, Fgf1, Fhit, Flnb, Fndc3b, Foxj2, Foxp1, Fras1, Fsd2, G3bp2, Gaa, Gadd45a, Gadl1, Galnt2, Gdap2, Gdf15, Gjb1, Glrx5, Glt1d1, Gnaq, Gng7, Gorasp1, Gpatch1, Gpd1, Gpr108,
Gprin3, Gpx4, Grb14, Grm7, Grm8, Grsf1, Gsk3b, Gsta1, Gstm1, Gstm2, Gstm3, Gtf2f1, Gsr, Gypc, Hadhb, Hdac11, Hdac4, Hectd1, Hes6, Hes7, Hgs, Hic2, Hipk2, Hivep1, Hivep3,
Hmgcr, Hook3, Hp, Hs1bp3, Hsd17b2, Hsf2bp, Hspa1a, Hspa1l, Htra1, Id2, Idh3a, Igf1r, Il17rb, Il1r2, Il1rapl2, Il2ra, Il6st, Il9, Ilkap, Inpp4a, Insig2, Insr, Ints7, Iqch, Iqgap2,
Irs2, Itga2, Itih2, Itpr1, Itsn1, Jazf1, Kcnk1, Kcnk3, Kcnk5, Kcnq5, Kcnt2, Kdelr2, Kif12, Kif14, Kif16b, Kif21a, Klb, Klc1, Klf13, Klkb1, Ktn1, Lama3, Lbx2, Lias, Lifr,
Lipc, Lman1, Lmcd1, Lmna, Lnx2, Lpin2, Lpp, Lrfn2, Lrfn3, Lrp5, Lsm10, Lsm2, Lsm6, Ly86, Lyrm4, Macf1, Mad1l1, Mageb18, Mal2, Man2a1, Map2k5, Map3k5, Map4k5, Mapk13, Mapkapk2,
Mapre2, Ebf3, Masp1, Mast2, Mat1a, Mbnl1, Mef2d, Mesp2, Mgll, Mical3, Mid1, Mif4gd, Minpp1, Morc3, Morn1, Mov10, Moxd1, Mphosph9, Mpz, Mpzl1, Mrap, Msi2, Mtss1, Mxra8, Myadm,
Myh4, Mylk, Myo1b, Myo3b, Myo9b, Myom1, Mypn, Mzf1, Ncald, Ncan, Ncoa2, Ncor2, Ndufb7, Nebl, Nedd9, Neu3, Nf1, Nfe2l1, Nfia, Nfkbia, Nlgn1, Nlrp12, Nmral1, Nnmt, Nol9,
Nos1ap, Notch2, Npc1, Npnt, Nrg4, Nrp1, Oat, Oprd1, Orm1, Orm2, Osbp, Osbpl1a, Osgin1, P2rx4, P2rx7, Palb2, Pank1, Pag1, Papss2, Paqr9, Pard3, Pard3b, Parp11, Parva, Pcdh12,
Pcgf1, Pcgf2, Pcgf3, Pcsk6, Pde10a, Pde1a, Pde6b, Pde9a, Pdk4, Pdlim5, Pdzd2, Pdzrn3, Pebp1, Per1, Per2, Pgd, Pgrmc1, Phactr1, Phf3, Phf6, Pik3ap1, Pim3, Pitpnc1, Pitpnm2, Plcb1,
Plch2, Plekha5, Plrg1, Pnpla3, Pnpla5, Polb, Popdc1, Ppa1, Ppargc1b, Ppm1h, Ppm1l, Pptc7, Prdm14, Prf1, Prkag2, Prkce, Prkcz, Proz, Prss22, Psmb3, Psmc4, Pspn, Ptgds, Ptges, Ptpn2,
Ptpn3, Ptprd, Ptprf, Ptprj, Ptprk, Pum1, Pusl1, Pxn, Tns1, Pygl, Rai14, Ralgps1, Ranbp10, Rapgef4, Rapgef6, Raph1, Rarb, Rarres1, Raver1, Rbbp8, Rffl, Rgs6, Rgs8, Rhob, Rhoc,
Rassf4, Rin3, Rnf139, Rnf38, Ror1, Rora, Rps6kc1, Rrm2b, Rsrc1, Samm50, Sbno2, Scara5, Scly, Sct, Sdc4, Sdhc, Seh1l, Sema4a, Serpina10, Serpine1, Setd1a, Setd4, Setdb1, Sgip1, Sh2b1, Sh3pxd2a,
Sh3pxd2b, Sh3yl1, Shb, Shroom1, Sipa1l1, Skp2, Slc16a12, Slc18a1, Rfc1, Slc22a15, Slc25a13, Slc25a19, Slc25a37, Slc25a45, Slc28a1, Slc2a2, Slc30a5, Slc30a9, Slc35e3, Slc39a14, Slc41a2, Slc43a3, Slc45a3, Slc5a6, Slc6a13,
Smarca2, Smarcd1, Smo, Smyd1, Snrpe, Sntb2, Sntg1, Snx2, Sox6, Spata13, Spen, Spsb4, Srbd1, Srd5a1, Srebf1, Srfbp1, Ssh1, St3gal1, St3gal3, St3gal5, Stard10, Stau1, Stk38l, Stx18, Stx1a,
Stx6, Suclg2, Sulf2, Sult1e1, Supt3, Svil, Syde2, Syt12, Tacc2, Tatdn1, Tbc1d1, Tcf7l2, Tff1, Tgfa, Tgfbr2, Thrsp, Tie1, Tigd3, Tiprl, Tle3, Tlr5, Tm6sf2, Tmem33, Tmem51, Tmem63a,
Tmie, Tnfaip8l1, Tnks, Tom1l2, Tpm1, Tpt1, Traf5, Trappc6b, Trim41, Trim7, Trio, Trip10, Tsen54, Tshz1, Ttc13, Ttc21a, Ttpa, Tubd1, Tufm, Txn2, Txnrd2, Tyk2, Ube2m, Ube4b, Ubr1,
Upp2, Usp29, Usp47, Usp48, Vav2, Vgll4, Vps13c, Vps13d, Vps37b, Wdr48, Whr1, Wrn, Wwc1, Wwox, Xrcc1, Xrcc5, Zan, Zbtb16, Zbtb7c, Zc3h11a, Zc3h13, Zc3hc1, Zcchc14, Zfand3, Zfpm1,
Zhx2, Znrf2, Sp2, Zswim6, Zyg11b

Study: PMID:20693526
